microRNA set: IGFBP3
Species: Homo sapiens
Database: miEAA, NPInter mature

microRNAs (56):
hsa-miR-106b-3p hsa-miR-125b-2-3p hsa-miR-1262 hsa-miR-1276 hsa-miR-1283 hsa-miR-142-3p hsa-miR-155-3p hsa-miR-17-3p hsa-miR-186-3p hsa-miR-188-3p hsa-miR-197-3p hsa-miR-19a-3p hsa-miR-19b-1-5p hsa-miR-21-3p hsa-miR-2113 hsa-miR-2116-3p hsa-miR-2117 hsa-miR-212-3p hsa-miR-216b-5p hsa-miR-219a-2-3p hsa-miR-224-3p hsa-miR-26b-3p hsa-miR-27b-3p hsa-miR-299-3p hsa-miR-29b-1-5p
hsa-miR-29b-2-5p hsa-miR-3065-3p hsa-miR-3133 hsa-miR-3137 hsa-miR-3149 hsa-miR-3163 hsa-miR-3200-3p hsa-miR-340-3p hsa-miR-34a-3p hsa-miR-34c-3p hsa-miR-377-3p hsa-miR-4273 hsa-miR-4277 hsa-miR-449a hsa-miR-449b-3p hsa-miR-485-3p hsa-miR-495-3p hsa-miR-526b-3p hsa-miR-544a hsa-miR-548c-3p hsa-miR-551b-3p hsa-miR-580-3p hsa-miR-590-3p hsa-miR-629-3p hsa-miR-653-5p
hsa-miR-659-3p hsa-miR-885-3p hsa-miR-888-3p hsa-miR-9-3p hsa-miR-9-5p hsa-miR-933
